Organism: Sus scrofa
Source: Gene Ontology annotations
Aspect: biological process
Evidence codes: IBA biological aspect of ancestor

Genes annotated directly (1):
- TDRD12 (tudor domain containing 12): involved in, IBA

Further genes annotated to more specific terms (2):
- ING2 (inhibitor of growth family member 2)
- STRA8 (stimulated by retinoic acid 8)

GO term: germ-line stem cell division
The self-renewing division of a germline stem cell to produce a daughter stem cell and a daughter germ cell, which will divide to form the gametes.
Identifier: GO:0042078
Synonyms: germ-line stem cell renewal
Parent terms: is a stem cell division; part of germ cell development
Child terms with annotated genes: germline stem cell asymmetric division (2)
